# cell proliferation in midbrain (GO:0033278)

Organism: Mus musculus
Source: miEAA, GO Annotations indirect mature

microRNAs (28):
- mmu-miR-1192
- mmu-miR-146a-5p
- mmu-miR-148a-3p
- mmu-miR-15a-5p
- mmu-miR-16-5p
- mmu-miR-194-5p
- mmu-miR-1958
- mmu-miR-19b-3p
- mmu-miR-27a-3p
- mmu-miR-297b-3p
- mmu-miR-301b-3p
- mmu-miR-3065-5p
- mmu-miR-323-3p
- mmu-miR-324-3p
- mmu-miR-340-5p
- mmu-miR-376c-3p
- mmu-miR-466a-3p
- mmu-miR-466d-3p
- mmu-miR-466e-3p
- mmu-miR-466n-3p
- mmu-miR-467f
- mmu-miR-467g
- mmu-miR-495-3p
- mmu-miR-669f-3p
- mmu-miR-669m-3p
- mmu-miR-742-3p
- mmu-miR-7b-5p
- mmu-miR-98-5p
